# A-674563

Organism: Homo sapiens
Source: Probes & Drugs

Targets (84):
- RPS6KA5 (ribosomal protein S6 kinase A5): biochemical pActivity 7.0
- DAPK3 (death associated protein kinase 3): biochemical pActivity 6.7
- PRKCG (protein kinase C gamma): biochemical pActivity 6.6
- SRPK1 (SRSF protein kinase 1): biochemical pActivity 5.3
- HIPK4 (homeodomain interacting protein kinase 4): biochemical pActivity 5.9
- PRKCZ (protein kinase C zeta): biochemical pActivity 5.5
- FLT3 (fms related receptor tyrosine kinase 3): biochemical pActivity 6.2
- CSNK1A1 (casein kinase 1 alpha 1): biochemical pActivity 5.9
- PHKG2 (phosphorylase kinase catalytic subunit gamma 2): biochemical pActivity 6.0
- MARK2 (microtubule affinity regulating kinase 2): biochemical pActivity 5.7
- STK17A (serine/threonine kinase 17a): biochemical pActivity 5.5
- AKT1 (AKT serine/threonine kinase 1): biochemical pActivity 7.4
- MINK1 (misshapen like kinase 1): biochemical pActivity 7.3
- BRSK1 (BR serine/threonine kinase 1): biochemical pActivity 5.9
- CDK5 (cyclin dependent kinase 5): biochemical pActivity 6.9
- CAMK2G (calcium/calmodulin dependent protein kinase II gamma): biochemical pActivity 7.6
- RPS6KB1 (ribosomal protein S6 kinase B1): biochemical pActivity 7.2
- CDC42BPA (CDC42 binding protein kinase alpha): biochemical pActivity 7.1
- CAMK2D (calcium/calmodulin dependent protein kinase II delta): biochemical pActivity 8.0
- PIM2 (Pim-2 proto-oncogene, serine/threonine kinase): biochemical pActivity 7.1
- GSK3A (glycogen synthase kinase 3 alpha): biochemical pActivity 6.5
- PTK2B (protein tyrosine kinase 2 beta): biochemical pActivity 6.0
- AKT3 (AKT serine/threonine kinase 3): biochemical pActivity 7.1
- CAMK2B (calcium/calmodulin dependent protein kinase II beta): biochemical pActivity 6.5
- DYRK3 (dual specificity tyrosine phosphorylation regulated kinase 3): biochemical pActivity 6.6
- CSNK2A1 (casein kinase 2 alpha 1): biochemical pActivity 6.5
- LIMK1 (LIM domain kinase 1): biochemical pActivity 6.0
- ROCK1 (Rho associated coiled-coil containing protein kinase 1): biochemical pActivity 7.7
- SGK2 (serum/glucocorticoid regulated kinase 2): biochemical pActivity 6.1
- PIM3 (Pim-3 proto-oncogene, serine/threonine kinase): biochemical pActivity 7.2
- CSNK1G3 (casein kinase 1 gamma 3): biochemical pActivity 6.3
- PRKCD (protein kinase C delta): biochemical pActivity 8.1
- FER (FER tyrosine kinase): biochemical pActivity 6.0
- MELK (maternal embryonic leucine zipper kinase): biochemical pActivity 6.2
- AKT2 (AKT serine/threonine kinase 2): biochemical pActivity 6.3
- PRKCI (protein kinase C iota): biochemical pActivity 5.4
- SLK (STE20 like kinase): biochemical pActivity 5.8
- MAPK13 (mitogen-activated protein kinase 13): biochemical pActivity 5.3
- AURKB (aurora kinase B): biochemical pActivity 6.3
- JAK2 (Janus kinase 2): biochemical pActivity 5.9
- PRKAA1 (protein kinase AMP-activated catalytic subunit alpha 1): biochemical pActivity 6.7
- PAK1 (p21 (RAC1) activated kinase 1): biochemical pActivity 5.1
- CSNK1D (casein kinase 1 delta): biochemical pActivity 6.6
- HIPK2 (homeodomain interacting protein kinase 2): biochemical pActivity 6.6
- PRKD2 (protein kinase D2): biochemical pActivity 6.5
- DYRK4 (dual specificity tyrosine phosphorylation regulated kinase 4): biochemical pActivity 6.2
- MAPK12 (mitogen-activated protein kinase 12): biochemical pActivity 5.5
- PBK (PDZ binding kinase): biochemical pActivity 5.9
- PLK4 (polo like kinase 4): biochemical pActivity 5.05
- PIM1 (Pim-1 proto-oncogene, serine/threonine kinase): biochemical pActivity 7.0
- TAOK1 (TAO kinase 1): biochemical pActivity 6.0
- PAK4 (p21 (RAC1) activated kinase 4): biochemical pActivity 5.6
- CHEK2 (checkpoint kinase 2): biochemical pActivity 5.9
- CHUK (component of inhibitor of nuclear factor kappa B kinase complex): biochemical pActivity 5.6
- CDK1 (cyclin dependent kinase 1): biochemical pActivity 6.8
- CDC7 (cell division cycle 7): biochemical pActivity 7.9
- MAPK1 (mitogen-activated protein kinase 1): biochemical pActivity 6.4
- CSNK1G2 (casein kinase 1 gamma 2): biochemical pActivity 6.5
- TSSK1B (testis specific serine kinase 1B): biochemical pActivity 6.2
- MAPKAPK2 (MAPK activated protein kinase 2): biochemical pActivity 5.9
- IRAK1 (interleukin 1 receptor associated kinase 1): biochemical pActivity 6.0
- RPS6KA3 (ribosomal protein S6 kinase A3): biochemical pActivity 6.0
- CAMK1 (calcium/calmodulin dependent protein kinase I): biochemical pActivity 6.9
- PRKX (protein kinase cAMP-dependent X-linked catalytic subunit): biochemical pActivity 7.7
- MARK3 (microtubule affinity regulating kinase 3): biochemical pActivity 5.7
- AURKA (aurora kinase A): biochemical pActivity 5.3
- MKNK2 (MAPK interacting serine/threonine kinase 2): biochemical pActivity 5.9
- PRKACA (protein kinase cAMP-activated catalytic subunit alpha): biochemical pActivity 7.7
- FLT4 (fms related receptor tyrosine kinase 4): biochemical pActivity 5.4
- MAP4K5 (mitogen-activated protein kinase kinase kinase kinase 5): biochemical pActivity 6.1
- PRKG1 (protein kinase cGMP-dependent 1): biochemical pActivity 6.8
- CSNK1G1 (casein kinase 1 gamma 1): biochemical pActivity 6.4
- CDK2 (cyclin dependent kinase 2): biochemical pActivity 7.1
- MAP4K2 (mitogen-activated protein kinase kinase kinase kinase 2): biochemical pActivity 7.2
- ROCK2 (Rho associated coiled-coil containing protein kinase 2): biochemical pActivity 7.5
- RPS6KA4 (ribosomal protein S6 kinase A4): biochemical pActivity 7.4
- PRKD3 (protein kinase D3): biochemical pActivity 6.8
- MAP4K4 (mitogen-activated protein kinase kinase kinase kinase 4): biochemical pActivity 8.2
- PKN2 (protein kinase N2): biochemical pActivity 7.0
- NEK4 (NIMA related kinase 4): biochemical pActivity 5.8
- IRAK4 (interleukin 1 receptor associated kinase 4): biochemical pActivity 6.0
- PRKG2 (protein kinase cGMP-dependent 2): biochemical pActivity 6.4
- STK3 (serine/threonine kinase 3): biochemical pActivity 6.2
- GSK3B (glycogen synthase kinase 3 beta): biochemical pActivity 7.2
